Organism: Homo sapiens
Source: DSigDB
Evidence: approved drug, PubChem bioassay activity

Targets (2):
- ALDH1A1 (aldehyde dehydrogenase 1 family member A1): Potency 0.8913 uM
- NFE2L2 (NFE2 like bZIP transcription factor 2): Potency 13.3322 uM; Ratio Potency (uM) 21.13 uM

Compound: pipobroman
